Organism: Homo sapiens
Source: Enrichr library Virus-Host PPI P-HIPSTer 2020
Set type: human proteins that interact, or are predicted to interact, with a virus or viral protein
Resource: http://phipster.org/

Genes (32):
- APP (amyloid beta precursor protein)
- ARHGEF4 (Rho guanine nucleotide exchange factor 4)
- ATM (ATM serine/threonine kinase)
- BAG3 (BAG cochaperone 3)
- BRCA1 (BRCA1 DNA repair associated)
- CD2AP (CD2 associated protein)
- CD8A (CD8 subunit alpha)
- CDK2 (cyclin dependent kinase 2)
- CSK (C-terminal Src kinase)
- CSNK2A1 (casein kinase 2 alpha 1)
- ELAVL1 (ELAV like RNA binding protein 1)
- EP300 (EP300 lysine acetyltransferase)
- ESR1 (estrogen receptor 1)
- EZR (ezrin)
- FN1 (fibronectin 1)
- GRB2 (growth factor receptor bound protein 2)
- GSK3B (glycogen synthase kinase 3 beta)
- HSPA5 (heat shock protein family A (Hsp70) member 5)
- MSN (moesin)
- NPM1 (nucleophosmin 1)
- SFN (stratifin)
- SRC (SRC proto-oncogene, non-receptor tyrosine kinase)
- STAT1 (signal transducer and activator of transcription 1)
- STAT3 (signal transducer and activator of transcription 3)
- SUMO2 (small ubiquitin like modifier 2)
- VCAM1 (vascular cell adhesion molecule 1)
- YWHAB (tyrosine 3-monooxygenase/tryptophan 5-monooxygenase activation protein beta)
- YWHAE (tyrosine 3-monooxygenase/tryptophan 5-monooxygenase activation protein epsilon)
- YWHAG (tyrosine 3-monooxygenase/tryptophan 5-monooxygenase activation protein gamma)
- YWHAH (tyrosine 3-monooxygenase/tryptophan 5-monooxygenase activation protein eta)
- YWHAQ (tyrosine 3-monooxygenase/tryptophan 5-monooxygenase activation protein theta)
- YWHAZ (tyrosine 3-monooxygenase/tryptophan 5-monooxygenase activation protein zeta)

Gene list: Norovirus Hu/GI.1/8FIIa/1968/USA protein p37 (gene: POL)
